# Li-Fraumeni syndrome 2

Organism: Xenopus tropicalis
Source: Alliance of Genome Resources disease annotations
Evidence codes: IEA electronic annotation

A Li-Fraumeni syndrome that has material basis in heterozygous mutation in the CHEK2 gene on chromosome 22q12.1.

Associated genes (1):
- chek2 (checkpoint kinase 2): implicated via orthology, IEA based on CHEK2 (Hsa)

Identifier: DOID:0111504
Synonyms: cancer predisposition syndrome, CHEK2-related; LFS2; TPDS4; tumor predisposition syndrome 4; tumor predisposition syndrome 4, breast/prostate/colorectal
Parent terms: is a Li-Fraumeni syndrome; is a Tumor Predisposition Syndrome
